Klinefelter's syndrome - male with more than two X chromosomes
Homo sapiens, Enrichr library DisGeNET

Set type: genes associated with a disease
Resource: https://www.disgenet.org

Genes (38):
- AMH (anti-Mullerian hormone)
- AOC1 (amine oxidase copper containing 1)
- AR (androgen receptor)
- ARHGEF7 (Rho guanine nucleotide exchange factor 7)
- ASCC1 (activating signal cointegrator 1 complex subunit 1)
- AURKC (aurora kinase C)
- AZGP1 (alpha-2-glycoprotein 1, zinc-binding)
- BBS1 (Bardet-Biedl syndrome 1)
- BRD2 (bromodomain containing 2)
- CD40 (CD40 molecule)
- CFTR (CF transmembrane conductance regulator)
- CP (ceruloplasmin)
- DAZ1 (deleted in azoospermia 1)
- DLK1 (delta like non-canonical Notch ligand 1)
- FMR1 (fragile X messenger ribonucleoprotein 1)
- FSHB (follicle stimulating hormone subunit beta)
- GGT1 (gamma-glutamyltransferase 1)
- IL1RAPL1 (interleukin 1 receptor accessory protein like 1)
- INHA (inhibin subunit alpha)
- INSL3 (insulin like 3)
- KLK3 (kallikrein related peptidase 3)
- LEP (leptin)
- NFKB1 (nuclear factor kappa B subunit 1)
- OTC (ornithine transcarbamylase)
- RABGAP1L (RAB GTPase activating protein 1 like)
- RBMY1HP (RNA binding motif protein Y-linked family 1 member H, pseudogene)
- SERPINA1 (serpin family A member 1)
- SERPINE1 (serpin family E member 1)
- SEZ6L2 (seizure related 6 homolog like 2)
- SHBG (sex hormone binding globulin)
- SHOX (SHOX homeobox)
- SLC6A8 (solute carrier family 6 member 8)
- SOX9 (SRY-box transcription factor 9)
- SRY (sex determining region Y)
- STAR (steroidogenic acute regulatory protein)
- TAOK2 (TAO kinase 2)
- UCHL1 (ubiquitin C-terminal hydrolase L1)
- XIST (X inactive specific transcript)
